Organism: Homo sapiens
Source: PathWhiz, Enrichment Map gene sets

Genes (1):
rplS

Pathway: Tigecycline Action Pathway
Identifier: PW000689
